ADM (Homo sapiens): relations recorded in curated interaction databases

ADM interacts with CALCRL (HPRD) [PMID 9620797]; CFH (HPRD) [PMID 11116141]; DCLK3 (BioGRID) [PMID 23247088]; DDX39A (BioGRID) [PMID 32393512]; DPYS (BioGRID) [PMID 26186194]; EDN1 (HPRD) [PMID 11410113]; MME (HPRD) [PMID 8687431]; NAP1L5 (BioGRID) [PMID 33961781]; RAMP2 (HPRD) [PMID 11387328]; RAMP3 (HPRD) [PMID 11387328].